fusion of atlas and occipital bones
Mus musculus, Mouse Genome Informatics, Mammalian Phenotype annotations of single-gene genotypes

union of elements of the atlas and the bone at the lower, posterior part of the skull into one structure

Identifier: MP:0010728
Synonyms: atlas and occipital bone fusion; fused atlas and occipital bones
Parent terms: is a abnormal cervical atlas morphology; is a abnormal occipital bone morphology

Genes whose perturbation gives this phenotype (13):
- Tshz1 (teashirt zinc finger family member 1): Tshz1<tm1Core>/Tshz1<tm1Core> PMID:17586487
- Cbx2 (chromobox 2): Cbx2<tm1Cim>/Cbx2<tm1Cim> PMID:9043087
- Chtop (chromatin target of PRMT1): Chtop<tm1a(EUCOMM)Wtsi>/Chtop<tm1a(EUCOMM)Wtsi>
- Cdx1 (caudal type homeobox 1): Cdx1<tm1Lhn>/Cdx1<tm1Lhn> PMID:14660544
- Rarb (retinoic acid receptor, beta): Rarb<tm1Mma>/Rarb<tm1Mma> PMID:9240560
- Hoxd1 (homeobox D1): Hoxd1<tm1Ddu>/Hoxd1<tm1Ddu> PMID:11511348
- Ift140 (intraflagellar transport 140): Ift140<cauli>/Ift140<cauli> PMID:24009529
- Tcf15 (transcription factor 15): Tcf15<tm1Eno>/Tcf15<tm1Eno> PMID:8955271
- Tbx18 (T-box18): Tbx18<tm1Akis>/Tbx18<tm1Akis> PMID:15155583; Tbx18<tm1.1Akis>/Tbx18<tm1.1Akis> PMID:15155583
- Sh3pxd2a (SH3 and PX domains 2A): Sh3pxd2a<tm1b(EUCOMM)Wtsi>/Sh3pxd2a<tm1b(EUCOMM)Wtsi>
- Hoxd3 (homeobox D3): Hoxd3<tm1Mrc>/Hoxd3<tm1Mrc> PMID:7910549
- Rarg (retinoic acid receptor, gamma): Rarg<tm1Ipc>/Rarg<tm1Ipc> PMID:7607067; Rarg<tm1Ipc>/Rarg<tm1Ipc> PMID:9240560
- Fgfr1 (fibroblast growth factor receptor 1): Fgfr1<tm5Jrt>/Fgfr1<tm5Jrt> PMID:9694798; Fgfr1<tm6Jrt>/Fgfr1<tm6Jrt> PMID:9694798
